Organism: Homo sapiens
Source: Enrichr library Orphanet Augmented 2021
Set type: genes associated with a disease
Resource: http://www.orphadata.org/

Genes (101):
ABLIM2 ACTN2 ACTN3 ADCY2 ADCYAP1R1 ADGRB1 AQP4 ATP1A2 ATP1B2 CA11 CACNA1I CACNA1S CACNA2D2 CACNB1 CADM2 CAMK2A CARMIL3 CARNS1 CASQ1 CDH22 CDH23 CLCN1 CRHR1 CTNNA3 DLGAP2
DLGAP3 DSCAML1 DTX1 DUSP26 EPHB6 FXYD1 FXYD6 FXYD7 GABBR1 GATM GFRA2 GNAL HAPLN2 HHATL HPCAL4 IGSF21 IQSEC3 JPH4 KCNA2 KCNA5 KCNC3 KCNT1 KLHL40 LCNL1 LGI4
LRRC3B MCF2L MEGF10 MGAT3 MROH5 MYBPC1 MYBPC2 MYH2 MYH7 MYOZ1 NDRG2 NRXN2 OBSCN OLFM1 PACSIN1 PADI2 PAIP2B PAX7 PDE1B PDZD4 PGAM2 PHF24 PNMA3 PNMA8B PPP1R16B
PPP1R1A PTGDS PTPN5 PTPRT PYGM RASA4 RASGEF1A RBFOX1 RYR1 SCN4A SCN4B SEPTIN4 SEZ6L SHISA6 SLC8A2 SLC8A3 SMTNL1 SOX8 SPTBN4 SYN2 SYT6 TMEM132C TNNT3 TRDN TTYH2
WSCD2

Gene list: Central core disease ORPHA:597
